Disease: maple syrup urine disease type IB
Species: Homo sapiens
Database: Rat Genome Database disease ontology annotations
Description: A maple syrup urine disease that is characterized by mental and physical retardation, feeding problems, and a maple syrup odor to the urine and that has material basis in homozygous or compound heterozygous mutation in the BCKDHB gene, which encodes a subunit of the branched-chain alpha-keto acid dehydrogenase complex (BCKDC), on chromosome 6q14.
Identifier: DOID:0061206
Synonyms: BCKDHB-related condition; BCKDHB-RELATED DISORDERS; MAPLE SYRUP URINE DISEASE, CLASSIC, TYPE IB; maple syrup urine disease, type 1B; MSUD1B
Parent terms: is a autosomal recessive disease; is a maple syrup urine disease
Evidence codes: IAGP association of genotype and phenotype; ISS sequence or structural similarity

Genes annotated directly (1):
- BCKDHB (branched chain keto acid dehydrogenase E1 subunit beta): IAGP from ClinVar; IAGP from OMIM; IAGP from ClinVar PMID:0228974; 23 more
